Organism: Homo sapiens
Source: Harmonizome dataset DisGeNET Gene-Disease Associations
Set type: disease
Association: gene-disease associations curated from genetic association studies
Measurement: genetic association by data aggregation from genome-wide association and other genetic association studies

Genes (19):
ATOX1 ATP7A ATP7B CD38 COMMD1 CP CXCR5 DBH DNAH8 FBN2 GCK GYPA GYPB LOX MKNK1 MUC2 PAM PGK1 PTN

Gene list: Menkes Kinky Hair Syndrome
Link: https://www.disgenet.org/browser/0/1/0/C0022716
